rectum
Homo sapiens, Harmonizome dataset GeneRIF Biological Term Annotations

The terminal part of the intestine from the sigmoid flexure to the anus. (BRENDA Tissue and Enzyme Source Ontology, BTO_0001158)

Set type: biological term
Association: gene-biological term associations from literature-supported statements describing functions of genes
Measurement: association by literature curation

Genes (20):
SHH, IL6, WNT5A, BMP4, BCL2, MMP7, ATP2B4, CCND1, BRAF, MSH6, TNFRSF17, TNFSF13, KRAS, PTGS2, CRHR1, ATP12A, TNFRSF13B, GLI2, KDR, VEGFA
